Organism: Homo sapiens
Source: Harmonizome dataset GeneRIF Biological Term Annotations
Set type: biological term
Association: gene-biological term associations from literature-supported statements describing functions of genes
Measurement: association by literature curation

Genes (342):
HAVCR2, TNFSF11, SFTPD, INVS, ELANE, TNF, ADRB1, OFD1, ASIC1, TIMP1, IL1A, SP1, KRT18, CXCR4, NTRK1, CCL3, SMAD3, MIR17HG, CA9, SLC7A5, HIF1A, ADRB3, UMOD, NHERF1, UCHL1,
SLC4A7, FADS1, ICAM1, MT-ND4, CDX2, ASIC3, FLT4, CXCR2, TOM1, NFKB1, FOXL2, FLCN, IFRD1, EDNRB, IL33, NRP2, EFNA1, HDAC7, KRAS, PTH, VEGFC, ARSB, ENTPD3, TRPV4, TP53,
CFTR, TNFRSF11B, TCF7L2, TAP1, ATP2B4, NME2, CREB1, CLCA1, MSRA, FGF10, IDH1, ADORA2B, MARCO, ID1, PIK3CA, VAMP3, JMJD6, MKI67, TNFRSF1A, DNMT1, PTGS2, AGER, GHSR, ATF2, DDIT3,
ZFP36, RPL39L, SFTPB, ITGA2, ZEB2, ELOVL6, ALOX5, ADRB2, MCL1, PKD2, SERPINA1, TF, L1CAM, FLNA, MIR31, DNAAF1, MRI1, ACE, PRKCE, TBX1, SKP2, MUC1, NFE2L2, TRPC6, PPARA,
MIR126, CD14, SLC26A3, ADAM9, MIR155, SLPI, CTSD, IRF1, ADAM10, BICC1, CTSS, SPINK1, SCGB3A2, CANX, ESR2, VHL, IGF1, CDH1, IFNG, HNF1A, TLR9, SLC9A3, VEGFA, CXCR1, EPHA2,
ANO1, MAPK14, CALCR, NFIB, HLA-DQB1, STAT1, HSPBP1, IL1B, CCL4, DIABLO, GATA3, PAX2, CEACAM6, USP22, GUSB, LGALS9, TERT, FURIN, IL1RN, LMTK2, RNASET2, KLF2, TREM1, RUNX3, ITGA3,
SCNN1G, STS, SCNN1A, PIP, DCTN4, DEFB1, ITGA2B, ELN, SERPINB1, SLC15A2, SPN, AVPR2, MBL2, IL18, AQP1, VDR, KHSRP, TLR1, BIRC5, VCP, IL6R, SCGB2A2, SLC26A9, MYB, FGFR2,
TAP2, TLR4, FKBP8, FGFR3, TOP2A, CLCN2, NGF, BPIFB1, TGFB1, LGALS3, MTOR, HNF1B, IL17A, NF2, TGM2, SCD, SELP, AKT1, HSPA5, ABCC1, MRC1, CD40LG, IHH, BPI, MMP2,
IGFBP3, ELF2, SOX10, ANXA5, MASP2, GNAS, ITGB1, GUCY2C, ARRB2, MCM3, PPARG, PTGS1, HFE, EPAS1, IL10, CCND1, SLC6A14, IL22, SNAI2, IL6, MAP3K3, FCGR2A, IFT140, FXYD5, PIN1,
FOS, PA2G4, NME1, CDKN2A, WNT1, CLCA4, COL1A1, ABCG2, HLA-DRB1, SMARCA4, RELA, TNFAIP3, NR3C1, MCAM, UGT1A1, SBSN, BSG, TNFSF10, PCNA, PRSS8, CAMP, COMMD1, LCN2, CAST, BECN1,
NOS2, CTNNB1, ABCB1, CD1A, CAV1, PLAU, CEACAM3, PLA2G2A, TLR2, JUN, CXCL8, BCL2, SHH, RACK1, TSC2, TNC, SFTPA1, COL4A1, PI3, S100P, MDK, KRT10, SCNN1B, REG4, EDNRA,
CDH12, STAT3, BAX, GOPC, KIT, PTEN, PKD1, NUCB2, FGF2, ORAI1, BEST1, NOTCH1, PDPN, MMP7, GC, MUC4, IFNGR1, NEWENTRY, NPR1, EDN1, CSK, MAP1LC3A, ABCB4, ENTPD1, SOX4,
GSTM1, GCLC, BPIFA1, EZR, EGFR, DICER1, DNAJC5, CCL17, PAX8, PRKAA2, MMP15, GSTP1, EN1, CD34, SDC1, TXN, FADS2, GSTT1, ADORA2A, NCAM1, ACP3, MIR145, STX6, PROM1, MDM2,
TLR5, SFN, HMOX1, IL4, PTX3, MPO, TP63, NOTCH4, FABP7, MMP9, PDCD4, MAPK1, MAPK3, STUB1, CLCN3, TWIST2, CHRM3

Gene list: cystic
